# regulation of synaptic assembly at neuromuscular junction

Organism: Canis lupus familiaris
Source: Gene Ontology annotations
Aspect: biological process
Evidence codes: IBA biological aspect of ancestor; IEA electronic annotation

Any process that modulates the frequency, rate or extent of synaptic assembly at neuromuscular junctions.

Genes annotated directly (4):
- LIN7A (lin-7 homolog A, crumbs cell polarity complex component): involved in, IBA
- MYCBP2 (MYC binding protein 2): involved in, IBA; IEA
- LIN7C (lin-7 homolog C, crumbs cell polarity complex component): involved in, IBA
- LIN7B (lin-7 homolog B, crumbs cell polarity complex component): involved in, IBA

Identifier: GO:0008582
Parent terms: is a regulation of developmental growth; is a regulation of synapse assembly; is a regulation of neuromuscular junction development
Regulates: regulates synaptic assembly at neuromuscular junction
